positive regulation of intracellular steroid hormone receptor signaling pathway
Mus musculus, Gene Ontology annotations

Any process that activates or increases the frequency, rate or extent of the activity of any intracellular steroid hormone receptor signaling pathway.

Identifier: GO:0033145
Parent terms: is a regulation of intracellular steroid hormone receptor signaling pathway; is a positive regulation of intracellular signal transduction
Regulates: positively regulates nuclear receptor-mediated steroid hormone signaling pathway
Child terms with annotated genes: positive regulation of intracellular estrogen receptor signaling pathway (14); positive regulation of androgen receptor signaling pathway (1); positive regulation of nuclear receptor-mediated glucocorticoid signaling pathway (7)
Aspect: biological process
Evidence codes: ISO sequence orthology

Genes annotated directly (2):
- Ncoa3 (nuclear receptor coactivator 3): involved in, ISO
- Ube2i (ubiquitin-conjugating enzyme E2I): involved in, ISO

Further genes annotated to more specific terms (22):
- Ar (androgen receptor)
- Bdnf (brain derived neurotrophic factor)
- Foxa1 (forkhead box A1)
- Fshr (follicle stimulating hormone receptor)
- Hdac1 (histone deacetylase 1)
- Hdac2 (histone deacetylase 2)
- Hdac6 (histone deacetylase 6)
- Kmt2d (lysine (K)-specific methyltransferase 2D)
- Lmo3 (LIM domain only 3)
- Med1 (mediator complex subunit 1)
- Ncoa2 (nuclear receptor coactivator 2)
- Nr3c1 (nuclear receptor subfamily 3, group C, member 1)
- Ntrk2 (neurotrophic tyrosine kinase, receptor, type 2)
- Pagr1a (PAXIP1 associated glutamate rich protein 1A)
- Pak1 (p21 (RAC1) activated kinase 1)
- Parp1 (poly (ADP-ribose) polymerase family, member 1)
- Ppp5c (protein phosphatase 5, catalytic subunit)
- Psmc3ip (proteasome (prosome, macropain) 26S subunit, ATPase 3, interacting protein)
- Skp2 (S-phase kinase-associated protein 2)
- Srarp (steroid receptor associated and regulated protein)
- Thap11 (THAP domain containing 11)
- Wbp2 (WW domain binding protein 2)
